# NEURODEVELOPMENTAL DISORDER WITH DYSMORPHIC FACIES AND SKELETAL AND BRAIN ABNORMALITIES

Organism: Homo sapiens
Source: Rat Genome Database disease ontology annotations
Evidence codes: IAGP association of genotype and phenotype

This disease is a multisystemic developmental disorder characterized by feeding difficulties, poor overall growth, and global developmental delay with moderate to severely impaired intellectual development and poor or absent speech. Affected individuals have dysmorphic facial features and skeletal defects, mainly affecting the distal extremities.

Genes annotated directly (1):
- HNRNPR (heterogeneous nuclear ribonucleoprotein R): IAGP from ClinVar; IAGP from OMIM; IAGP from ClinVar PMID:25741868

Identifier: DOID:9001294
Synonyms: NEDDFSB
Parent terms: is a bone disease; is a Facies; is a Neurodevelopmental Disorders; is a brain disease
